Organism: Rattus norvegicus
Source: Gene Ontology annotations
Aspect: molecular function
Evidence codes: IBA biological aspect of ancestor; IEA electronic annotation; ISO sequence orthology

Genes annotated directly (1):
- Sting1 (stimulator of interferon response cGAMP interactor 1): enables, IBA; IEA; ISO

GO term: cyclic-di-GMP binding
Binding to cyclic-di-GMP, cyclic dimeric guanosine monophosphate.
Identifier: GO:0035438
Synonyms: 3',5'-cyclic di-GMP binding; c-di-GMP binding; cyclic dinucleotide di-GMP binding
Parent terms: is a cyclic nucleotide binding; is a guanyl ribonucleotide binding; is a anion binding
